establishment of protein localization to peroxisome
Bos taurus, Gene Ontology annotations

The directed movement of a protein to a specific location in a peroxisome.

Identifier: GO:0072663
Synonyms: establishment of protein localisation to peroxisome
Parent terms: is a establishment of protein localization to organelle
Child terms with annotated genes: protein targeting to peroxisome (6); protein import into peroxisome matrix (11); protein import into peroxisome membrane (6)
Aspect: biological process
Evidence codes: IEA electronic annotation

Genes annotated directly (1):
- PEX19 (peroxisomal biogenesis factor 19): involved in, IEA

Further genes annotated to more specific terms (16):
PEX14, PEX6, PEX26, LONP2, PEX2, ZFAND6, A0AAF6YN83, PEX16, PEX13, PEX5, PEX10, PEX3, HACL1, PEX7, PEX12, RAB8B
